L-DOPA receptor activity
Canis lupus familiaris, Gene Ontology annotations

Combining with L-DOPA to initiate a change in cell activity. L-DOPA is the modified amino acid (2S)-2-amino-3-(3,4-dihydroxyphenyl) propanoic acid, and is the precursor to dopamine, norepinephrine (noradrenaline) and epinephrine.

Identifier: GO:0035643
Synonyms: L-beta-(3,4-Dihydroxyphenyl)alanine receptor activity
Parent terms: is a neuropeptide receptor activity
Aspect: molecular function
Evidence codes: IEA electronic annotation

Genes annotated directly (1):
- GPR143 (G protein-coupled receptor 143): enables, IEA
